# Human papillomavirus type 62 putative regulatory protein E2 (gene: E2)

Organism: Homo sapiens
Source: Enrichr library Virus-Host PPI P-HIPSTer 2020
Set type: human proteins that interact, or are predicted to interact, with a virus or viral protein
Resource: http://phipster.org/

Genes (86):
APP, ARHGEF11, ARHGEF4, ATM, B2M, BAG3, BOLL, BRCA1, BRD4, CD8A, CDK2, CELF1, CELF6, CSNK2A1, CTNNB1, DAAM1, DIAPH1, DIDO1, EEF2, EFTUD2, EGFR, ELAVL1, ENAH, EP300, ESR1,
EVL, EZR, FASLG, FMNL1, FN1, GRB2, GSK3B, HNRNPA0, HNRNPA3, HNRNPDL, HNRNPM, HNRNPR, HSP90AA1, HSPA5, LRRK2, MSN, NCBP1, NPM1, NUCLEOLIN, PABPC1, PABPC4L, PCNA, PFAS, PTBP1, RBM10,
RBM25, RBM8A, RBMS1, RBMXL3, RPL24, RPS20, SBDS, SFN, SRC, SREK1, SRPK2, SRSF1, SRSF2, SRSF9, STAT1, STAT3, SUMO2, SYNCRIP, SYVN1, TARS1, TP53, TRAF6, TRIB3, TRIM28, TUBB,
U2AF2, UBD, VARS1, VCAM1, VCPIP1, YWHAB, YWHAE, YWHAG, YWHAH, YWHAQ, YWHAZ
